GO term: cytoplasmic vesicle
Species: Candida parapsilosis CDC317
Database: Gene Ontology annotations
Description: A vesicle found in the cytoplasm of a cell.
Identifier: GO:0031410
Parent terms: is a intracellular vesicle; part of cytoplasm
Child terms with annotated genes: endosome (13); Golgi-associated vesicle (3); transport vesicle (5); coated vesicle (5); endocytic vesicle (2); cytoplasmic vesicle membrane (6); secretory vesicle (1)
Aspect: cellular component
Evidence codes: IEA electronic annotation

Genes annotated directly (2):
- CPAR2_400430 (clathrin light chain): located in, IEA
- CPAR2_400550 (clathrin light chain): located in, IEA

Further genes annotated to more specific terms (17):
PEP1, CPAR2_503830, CDC42, SSO2, CPAR2_803210, CPAR2_203120, APE2, TEP1, CPAR2_805310, LKH1, PEP12, CPAR2_400220, CRN1, CPAR2_402530, CHC1, CPAR2_212950, APL4
